Organism: Homo sapiens
Source: miEAA, GO Annotations indirect mature (part 1 of 2)

microRNAs (2153):
hsa-miR-7109-5p, hsa-miR-3158-5p, hsa-miR-3622b-5p, hsa-miR-4421, hsa-miR-6883-5p, hsa-miR-4675, hsa-miR-642a-3p, hsa-miR-6822-3p, hsa-miR-7157-5p, hsa-miR-6074, hsa-miR-3128, hsa-miR-4775, hsa-miR-6808-3p, hsa-let-7e-3p, hsa-miR-6724-5p, hsa-miR-3664-3p, hsa-miR-1199-5p, hsa-miR-6769a-3p, hsa-miR-4654, hsa-miR-503-3p, hsa-miR-3620-3p, hsa-miR-3666, hsa-miR-337-5p, hsa-miR-142-3p, hsa-miR-3692-5p,
hsa-miR-129-1-3p, hsa-miR-6728-3p, hsa-miR-587, hsa-miR-1205, hsa-miR-4305, hsa-miR-584-5p, hsa-miR-3151-5p, hsa-miR-483-3p, hsa-miR-4673, hsa-miR-3622a-3p, hsa-miR-548aj-3p, hsa-miR-374c-3p, hsa-miR-6516-3p, hsa-miR-6792-3p, hsa-miR-208b-3p, hsa-miR-1910-3p, hsa-miR-338-3p, hsa-miR-6857-3p, hsa-miR-548az-5p, hsa-miR-454-5p, hsa-miR-4655-5p, hsa-miR-1587, hsa-miR-630, hsa-miR-5011-5p, hsa-miR-4699-3p,
hsa-miR-6764-5p, hsa-miR-4472, hsa-miR-601, hsa-miR-3678-3p, hsa-miR-3661, hsa-miR-1261, hsa-miR-3190-3p, hsa-miR-519e-3p, hsa-miR-6786-3p, hsa-miR-6788-5p, hsa-miR-200b-3p, hsa-miR-4311, hsa-miR-6885-5p, hsa-miR-3167, hsa-miR-296-3p, hsa-miR-181a-5p, hsa-miR-323a-5p, hsa-miR-5691, hsa-miR-9-5p, hsa-miR-4298, hsa-miR-589-3p, hsa-miR-6787-5p, hsa-miR-4319, hsa-miR-7159-3p, hsa-miR-597-5p,
hsa-miR-324-5p, hsa-miR-1292-5p, hsa-miR-106a-3p, hsa-miR-5681a, hsa-miR-761, hsa-miR-500a-3p, hsa-miR-1285-3p, hsa-miR-7114-3p, hsa-miR-6879-3p, hsa-miR-19a-3p, hsa-miR-1273c, hsa-miR-7110-3p, hsa-miR-4309, hsa-miR-1271-5p, hsa-miR-6844, hsa-miR-4537, hsa-miR-4498, hsa-miR-4703-3p, hsa-miR-4760-3p, hsa-miR-4740-3p, hsa-miR-302a-3p, hsa-miR-8054, hsa-miR-8060, hsa-miR-7153-5p, hsa-miR-3936,
hsa-miR-514b-3p, hsa-miR-218-2-3p, hsa-miR-6783-3p, hsa-miR-1251-5p, hsa-miR-6511a-3p, hsa-miR-33a-3p, hsa-miR-548f-5p, hsa-miR-6716-5p, hsa-miR-760, hsa-miR-6734-5p, hsa-miR-29b-1-5p, hsa-miR-454-3p, hsa-miR-6829-3p, hsa-miR-1237-5p, hsa-miR-4474-5p, hsa-miR-3616-3p, hsa-miR-3065-3p, hsa-miR-3609, hsa-miR-4435, hsa-miR-7156-5p, hsa-miR-520b-3p, hsa-miR-653-5p, hsa-miR-6128, hsa-miR-3177-5p, hsa-miR-195-5p,
hsa-miR-548ai, hsa-miR-1908-5p, hsa-miR-206, hsa-miR-105-5p, hsa-miR-4759, hsa-miR-3682-5p, hsa-miR-361-3p, hsa-miR-24-3p, hsa-miR-6831-3p, hsa-miR-4745-5p, hsa-miR-345-5p, hsa-miR-1225-3p, hsa-miR-190a-5p, hsa-miR-197-5p, hsa-miR-6747-3p, hsa-miR-509-3-5p, hsa-miR-5089-5p, hsa-miR-33b-5p, hsa-miR-6715a-3p, hsa-miR-452-5p, hsa-miR-6080, hsa-miR-1203, hsa-miR-7515, hsa-miR-365b-3p, hsa-miR-548ad-5p,
hsa-miR-3681-3p, hsa-miR-4303, hsa-miR-6816-5p, hsa-miR-6731-5p, hsa-miR-3150a-3p, hsa-miR-382-5p, hsa-miR-510-3p, hsa-miR-6506-5p, hsa-miR-4643, hsa-miR-548x-5p, hsa-miR-1182, hsa-miR-6751-5p, hsa-miR-200a-5p, hsa-miR-6755-5p, hsa-miR-7110-5p, hsa-miR-6880-3p, hsa-miR-514a-3p, hsa-miR-2681-5p, hsa-miR-4330, hsa-miR-7161-5p, hsa-miR-6864-3p, hsa-miR-6801-5p, hsa-miR-7-1-3p, hsa-miR-548c-3p, hsa-miR-3649,
hsa-miR-509-5p, hsa-miR-3913-3p, hsa-miR-4763-3p, hsa-miR-770-5p, hsa-miR-639, hsa-miR-6819-5p, hsa-miR-5692c, hsa-miR-146b-3p, hsa-miR-378a-3p, hsa-miR-3127-5p, hsa-miR-6165, hsa-miR-651-3p, hsa-miR-6820-3p, hsa-miR-3919, hsa-miR-544b, hsa-miR-5706, hsa-miR-219b-5p, hsa-miR-3173-5p, hsa-miR-4485-3p, hsa-miR-6781-5p, hsa-miR-4524a-5p, hsa-miR-7975, hsa-miR-6758-3p, hsa-miR-876-5p, hsa-miR-6722-3p,
hsa-miR-4674, hsa-miR-6805-3p, hsa-miR-339-5p, hsa-miR-3130-5p, hsa-miR-8057, hsa-miR-2115-3p, hsa-miR-519c-3p, hsa-miR-4465, hsa-miR-200a-3p, hsa-miR-3614-3p, hsa-miR-6875-3p, hsa-miR-1285-5p, hsa-miR-6513-5p, hsa-miR-6819-3p, hsa-let-7d-5p, hsa-miR-548bb-3p, hsa-miR-4271, hsa-miR-515-5p, hsa-miR-604, hsa-miR-3613-5p, hsa-miR-5007-3p, hsa-miR-1343-3p, hsa-miR-192-5p, hsa-miR-6851-3p, hsa-miR-135a-5p,
hsa-miR-3934-5p, hsa-miR-6814-5p, hsa-miR-612, hsa-miR-4698, hsa-miR-4429, hsa-miR-548g-5p, hsa-miR-4707-3p, hsa-miR-409-3p, hsa-miR-4763-5p, hsa-miR-5003-5p, hsa-miR-548aa, hsa-miR-8086, hsa-miR-6754-5p, hsa-miR-6852-5p, hsa-miR-1227-5p, hsa-miR-4758-3p, hsa-miR-141-3p, hsa-miR-4464, hsa-miR-181a-2-3p, hsa-miR-5580-3p, hsa-miR-3156-5p, hsa-miR-4766-3p, hsa-miR-3662, hsa-miR-513b-5p, hsa-miR-8067,
hsa-miR-7158-5p, hsa-miR-6752-5p, hsa-miR-6733-5p, hsa-miR-1251-3p, hsa-miR-3149, hsa-miR-5087, hsa-miR-1208, hsa-miR-934, hsa-miR-6736-3p, hsa-miR-1277-5p, hsa-miR-888-5p, hsa-miR-7108-3p, hsa-miR-654-5p, hsa-miR-1287-3p, hsa-miR-588, hsa-let-7g-3p, hsa-miR-548t-3p, hsa-miR-494-3p, hsa-miR-4798-3p, hsa-miR-497-5p, hsa-miR-26a-2-3p, hsa-miR-208b-5p, hsa-miR-1294, hsa-miR-2110, hsa-miR-1288-5p,
hsa-miR-4480, hsa-miR-6810-3p, hsa-miR-4676-5p, hsa-miR-340-3p, hsa-miR-1202, hsa-miR-6821-3p, hsa-miR-3117-3p, hsa-miR-1224-3p, hsa-miR-557, hsa-miR-892b, hsa-miR-6869-5p, hsa-miR-649, hsa-miR-550a-3-5p, hsa-miR-6838-3p, hsa-miR-6873-3p, hsa-miR-6072, hsa-miR-29c-3p, hsa-miR-455-5p, hsa-miR-5693, hsa-miR-513a-5p, hsa-miR-3667-3p, hsa-miR-578, hsa-miR-4722-3p, hsa-miR-1272, hsa-miR-610,
hsa-miR-6079, hsa-miR-6813-3p, hsa-miR-4512, hsa-miR-4797-3p, hsa-miR-4633-5p, hsa-miR-4510, hsa-miR-940, hsa-miR-548q, hsa-miR-655-5p, hsa-miR-5585-5p, hsa-miR-599, hsa-miR-34c-3p, hsa-miR-518a-5p, hsa-miR-4679, hsa-miR-326, hsa-miR-4743-3p, hsa-miR-205-3p, hsa-miR-548al, hsa-miR-7850-5p, hsa-miR-762, hsa-miR-1227-3p, hsa-miR-6507-3p, hsa-miR-6772-5p, hsa-miR-548aq-3p, hsa-miR-4731-3p,
hsa-miR-4756-3p, hsa-miR-4277, hsa-miR-5591-5p, hsa-miR-6796-3p, hsa-miR-6888-3p, hsa-miR-3180-3p, hsa-miR-4485-5p, hsa-miR-382-3p, hsa-miR-4697-5p, hsa-miR-6890-3p, hsa-miR-513b-3p, hsa-miR-512-3p, hsa-miR-4999-5p, hsa-miR-548av-3p, hsa-miR-675-3p, hsa-miR-6800-5p, hsa-miR-518c-5p, hsa-miR-6853-3p, hsa-miR-548t-5p, hsa-miR-5006-5p, hsa-miR-548bb-5p, hsa-miR-195-3p, hsa-miR-6883-3p, hsa-miR-92a-2-5p, hsa-miR-342-5p,
hsa-miR-541-5p, hsa-miR-147a, hsa-miR-4456, hsa-miR-539-3p, hsa-miR-29b-3p, hsa-miR-331-5p, hsa-miR-548o-3p, hsa-miR-125b-2-3p, hsa-miR-92a-3p, hsa-miR-5010-3p, hsa-miR-5699-3p, hsa-miR-3152-5p, hsa-miR-920, hsa-miR-6504-5p, hsa-miR-125b-1-3p, hsa-miR-4659a-3p, hsa-miR-633, hsa-miR-412-3p, hsa-miR-4504, hsa-miR-520f-5p, hsa-miR-6756-3p, hsa-miR-4538, hsa-miR-4325, hsa-miR-8064, hsa-miR-4752,
hsa-let-7a-5p, hsa-miR-3145-3p, hsa-miR-6893-3p, hsa-miR-3152-3p, hsa-miR-4506, hsa-miR-520d-5p, hsa-miR-31-3p, hsa-miR-4794, hsa-miR-609, hsa-miR-139-3p, hsa-miR-4484, hsa-miR-6501-5p, hsa-miR-6867-5p, hsa-miR-4430, hsa-miR-4778-3p, hsa-miR-505-3p, hsa-miR-6086, hsa-miR-1278, hsa-miR-4713-5p, hsa-miR-7704, hsa-miR-5088-3p, hsa-miR-638, hsa-miR-6818-3p, hsa-miR-542-3p, hsa-miR-520a-5p,
hsa-miR-4703-5p, hsa-miR-6501-3p, hsa-miR-3160-3p, hsa-miR-6770-3p, hsa-miR-6720-5p, hsa-miR-548e-5p, hsa-miR-320e, hsa-miR-6755-3p, hsa-miR-4741, hsa-miR-4733-3p, hsa-miR-4539, hsa-miR-6515-5p, hsa-miR-448, hsa-miR-6735-3p, hsa-miR-95-5p, hsa-miR-466, hsa-miR-6721-5p, hsa-miR-144-3p, hsa-miR-450a-1-3p, hsa-miR-4712-3p, hsa-miR-6728-5p, hsa-miR-26a-5p, hsa-miR-183-5p, hsa-miR-3134, hsa-miR-3120-5p,
hsa-miR-605-5p, hsa-miR-520c-3p, hsa-miR-6797-3p, hsa-miR-199b-5p, hsa-miR-384, hsa-miR-5193, hsa-miR-128-2-5p, hsa-miR-3670, hsa-miR-215-5p, hsa-miR-4720-3p, hsa-miR-1307-3p, hsa-miR-4705, hsa-miR-5588-3p, hsa-miR-6817-3p, hsa-miR-362-3p, hsa-miR-6131, hsa-miR-6730-5p, hsa-miR-5191, hsa-miR-372-5p, hsa-miR-6791-3p, hsa-miR-6848-3p, hsa-miR-4691-3p, hsa-miR-1470, hsa-miR-372-3p, hsa-miR-6741-5p,
hsa-miR-4793-5p, hsa-miR-6884-3p, hsa-miR-3136-5p, hsa-miR-425-3p, hsa-miR-375-3p, hsa-miR-450a-2-3p, hsa-miR-2392, hsa-miR-7112-5p, hsa-miR-128-3p, hsa-miR-19b-1-5p, hsa-miR-423-5p, hsa-miR-6815-5p, hsa-miR-4265, hsa-miR-548au-3p, hsa-miR-376a-2-5p, hsa-miR-6831-5p, hsa-miR-4425, hsa-miR-369-3p, hsa-miR-1255a, hsa-miR-890, hsa-miR-6088, hsa-miR-6757-3p, hsa-miR-181d-5p, hsa-miR-6726-5p, hsa-miR-3920,
hsa-miR-5692b, hsa-miR-632, hsa-miR-92b-5p, hsa-miR-4521, hsa-miR-891b, hsa-miR-6833-5p, hsa-miR-4663, hsa-miR-3173-3p, hsa-miR-4672, hsa-miR-4320, hsa-miR-6886-3p, hsa-miR-4322, hsa-miR-6795-5p, hsa-miR-101-3p, hsa-miR-4272, hsa-miR-4516, hsa-miR-5088-5p, hsa-miR-6793-3p, hsa-miR-1178-5p, hsa-miR-3921, hsa-miR-4649-5p, hsa-miR-491-3p, hsa-miR-6853-5p, hsa-miR-4728-5p, hsa-miR-3910,
hsa-miR-4723-3p, hsa-miR-3153, hsa-miR-942-5p, hsa-miR-4445-5p, hsa-miR-5195-3p, hsa-miR-6791-5p, hsa-miR-658, hsa-miR-5681b, hsa-miR-4687-3p, hsa-miR-203a-3p, hsa-miR-541-3p, hsa-miR-4782-5p, hsa-miR-629-5p, hsa-miR-3942-5p, hsa-miR-2276-5p, hsa-miR-4729, hsa-miR-499a-3p, hsa-miR-544a, hsa-miR-3129-3p, hsa-miR-3674, hsa-miR-4500, hsa-miR-6874-5p, hsa-miR-4664-3p, hsa-miR-2053, hsa-miR-3174,
hsa-miR-323b-3p, hsa-miR-4694-5p, hsa-miR-3163, hsa-miR-519b-3p, hsa-miR-6129, hsa-miR-7845-5p, hsa-miR-766-5p, hsa-miR-363-5p, hsa-miR-4749-5p, hsa-miR-450b-5p, hsa-miR-134-5p, hsa-miR-653-3p, hsa-miR-4274, hsa-miR-6081, hsa-miR-516b-3p, hsa-miR-6740-5p, hsa-miR-4801, hsa-miR-524-3p, hsa-miR-4664-5p, hsa-miR-4704-3p, hsa-miR-6778-5p, hsa-miR-8065, hsa-miR-5187-5p, hsa-miR-595, hsa-miR-155-5p,
hsa-miR-4735-3p, hsa-miR-4747-5p, hsa-miR-520f-3p, hsa-miR-4706, hsa-miR-570-5p, hsa-miR-125a-3p, hsa-miR-6842-5p, hsa-miR-8076, hsa-miR-3185, hsa-miR-4665-5p, hsa-miR-208a-5p, hsa-miR-190b-5p, hsa-miR-6804-5p, hsa-miR-6747-5p, hsa-miR-548g-3p, hsa-miR-548d-3p, hsa-miR-513a-3p, hsa-miR-548ax, hsa-miR-1303, hsa-miR-6851-5p, hsa-miR-1976, hsa-miR-5590-3p, hsa-miR-8066, hsa-miR-455-3p, hsa-miR-548ao-5p,
hsa-miR-516a-5p, hsa-miR-548c-5p, hsa-miR-655-3p, hsa-miR-877-3p, hsa-miR-210-3p, hsa-miR-200c-3p, hsa-miR-6514-5p, hsa-miR-3619-3p, hsa-miR-526a-5p, hsa-miR-7113-3p, hsa-miR-516b-5p, hsa-miR-548f-3p, hsa-miR-6878-3p, hsa-miR-219a-2-3p, hsa-miR-3938, hsa-miR-20a-3p, hsa-miR-6516-5p, hsa-miR-516a-3p, hsa-miR-1252-5p, hsa-miR-5692a, hsa-miR-4645-3p, hsa-miR-6837-3p, hsa-miR-345-3p, hsa-miR-149-5p, hsa-miR-551a,
hsa-miR-583, hsa-miR-138-2-3p, hsa-miR-23b-3p, hsa-miR-142-5p, hsa-miR-374b-5p, hsa-miR-7154-3p, hsa-miR-4443, hsa-miR-523-5p, hsa-miR-1306-3p, hsa-miR-3182, hsa-let-7b-5p, hsa-miR-6750-3p, hsa-miR-892a, hsa-miR-4677-5p, hsa-miR-8078, hsa-miR-3529-3p, hsa-miR-3188, hsa-miR-3617-5p, hsa-miR-33a-5p, hsa-miR-876-3p, hsa-miR-92a-1-5p, hsa-miR-1262, hsa-miR-4482-5p, hsa-miR-5582-5p, hsa-miR-4501,
hsa-miR-6836-3p, hsa-miR-4318, hsa-miR-4262, hsa-miR-4478, hsa-miR-1-3p, hsa-miR-873-5p, hsa-miR-4323, hsa-miR-888-3p, hsa-miR-3680-3p, hsa-miR-6766-5p, hsa-miR-8056, hsa-miR-4483, hsa-miR-665, hsa-miR-3195, hsa-miR-299-3p, hsa-miR-582-5p, hsa-miR-6892-3p, hsa-miR-4658, hsa-miR-335-3p, hsa-miR-5699-5p, hsa-miR-218-5p, hsa-miR-3127-3p, hsa-miR-1343-5p, hsa-miR-99a-3p, hsa-miR-212-3p,
hsa-miR-6716-3p, hsa-miR-4487, hsa-miR-2114-5p, hsa-miR-4790-3p, hsa-miR-133a-3p, hsa-miR-4496, hsa-miR-7107-3p, hsa-miR-519e-5p, hsa-miR-6858-5p, hsa-miR-550a-5p, hsa-miR-7152-5p, hsa-miR-708-5p, hsa-miR-548n, hsa-miR-125b-5p, hsa-miR-4492, hsa-miR-3140-5p, hsa-miR-3161, hsa-miR-5189-5p, hsa-miR-182-3p, hsa-miR-130b-5p, hsa-miR-331-3p, hsa-miR-7973, hsa-miR-4683, hsa-miR-767-3p, hsa-miR-4438,
hsa-miR-670-3p, hsa-miR-519d-5p, hsa-miR-6872-3p, hsa-miR-4767, hsa-miR-146a-5p, hsa-miR-1287-5p, hsa-miR-6130, hsa-miR-4755-5p, hsa-miR-5004-3p, hsa-miR-449b-5p, hsa-miR-1207-5p, hsa-miR-6841-3p, hsa-miR-6511a-5p, hsa-miR-7843-5p, hsa-miR-6783-5p, hsa-miR-6832-5p, hsa-miR-4289, hsa-miR-5702, hsa-miR-6779-3p, hsa-miR-4676-3p, hsa-miR-192-3p, hsa-miR-4426, hsa-miR-181b-2-3p, hsa-miR-1250-3p, hsa-miR-335-5p,
hsa-miR-4264, hsa-miR-151a-5p, hsa-miR-1226-3p, hsa-miR-548ap-5p, hsa-miR-29a-3p, hsa-miR-6895-5p, hsa-miR-3122, hsa-miR-4638-5p, hsa-miR-16-1-3p, hsa-miR-18b-5p, hsa-miR-301a-3p, hsa-let-7e-5p, hsa-miR-2682-3p, hsa-miR-3915, hsa-miR-376b-5p, hsa-miR-6780a-5p, hsa-miR-4642, hsa-miR-6746-5p, hsa-miR-143-3p, hsa-miR-548z, hsa-miR-3972, hsa-miR-122-5p, hsa-miR-497-3p, hsa-miR-425-5p, hsa-miR-548aw,
hsa-miR-10b-5p, hsa-miR-19b-2-5p, hsa-miR-519b-5p, hsa-miR-5572, hsa-miR-5000-3p, hsa-miR-938, hsa-miR-4296, hsa-miR-548v, hsa-miR-6892-5p, hsa-miR-30e-3p, hsa-miR-3977, hsa-miR-6840-3p, hsa-miR-136-3p, hsa-miR-624-3p, hsa-miR-329-5p, hsa-miR-4257, hsa-miR-641, hsa-miR-4770, hsa-miR-626, hsa-miR-8073, hsa-miR-4273, hsa-miR-373-3p, hsa-miR-3618, hsa-miR-99b-3p, hsa-miR-520g-5p,
hsa-miR-6870-5p, hsa-miR-493-3p, hsa-miR-3605-5p, hsa-miR-4300, hsa-miR-3198, hsa-miR-891a-5p, hsa-miR-491-5p, hsa-miR-381-5p, hsa-miR-654-3p, hsa-miR-1301-5p, hsa-miR-193b-5p, hsa-miR-338-5p, hsa-miR-3668, hsa-miR-4671-5p, hsa-miR-7856-5p, hsa-miR-3619-5p, hsa-miR-4772-5p, hsa-miR-127-3p, hsa-miR-4715-3p, hsa-miR-6810-5p, hsa-miR-4739, hsa-miR-3164, hsa-miR-924, hsa-miR-4784, hsa-miR-98-5p,
hsa-miR-6509-5p, hsa-miR-6888-5p, hsa-miR-130b-3p, hsa-miR-4684-5p, hsa-miR-569, hsa-miR-4677-3p, hsa-miR-4535, hsa-miR-6889-3p, hsa-miR-4286, hsa-miR-514b-5p, hsa-miR-6729-5p, hsa-miR-6780b-3p, hsa-miR-6756-5p, hsa-miR-2052, hsa-miR-4696, hsa-miR-6737-5p, hsa-miR-214-5p, hsa-miR-6802-5p, hsa-miR-4432, hsa-miR-4762-5p, hsa-miR-146a-3p, hsa-miR-6508-3p, hsa-miR-6753-5p, hsa-miR-6744-5p, hsa-miR-6793-5p,
hsa-miR-4796-3p, hsa-miR-507, hsa-miR-134-3p, hsa-miR-381-3p, hsa-miR-644a, hsa-miR-4802-5p, hsa-miR-4742-5p, hsa-miR-6826-3p, hsa-miR-508-5p, hsa-miR-493-5p, hsa-miR-28-3p, hsa-miR-6743-5p, hsa-miR-3934-3p, hsa-miR-4700-5p, hsa-miR-29a-5p, hsa-miR-203b-3p, hsa-miR-301a-5p, hsa-miR-6797-5p, hsa-miR-579-3p, hsa-miR-6780b-5p, hsa-miR-4439, hsa-miR-4635, hsa-miR-619-3p, hsa-miR-660-5p, hsa-miR-3187-3p,
hsa-miR-7150, hsa-miR-1255b-2-3p, hsa-miR-8081, hsa-miR-5583-5p, hsa-miR-635, hsa-miR-4656, hsa-miR-875-5p, hsa-miR-548x-3p, hsa-miR-548j-5p, hsa-miR-2681-3p, hsa-miR-4726-5p, hsa-miR-4799-5p, hsa-let-7i-5p, hsa-miR-181b-3p, hsa-miR-6841-5p, hsa-miR-5685, hsa-miR-4491, hsa-miR-186-3p, hsa-miR-5580-5p, hsa-miR-3121-5p, hsa-miR-1468-3p, hsa-miR-433-3p, hsa-miR-580-3p, hsa-miR-6788-3p, hsa-miR-764,
hsa-miR-21-5p, hsa-miR-4753-3p, hsa-miR-6741-3p, hsa-miR-3685, hsa-miR-3679-3p, hsa-miR-7-2-3p, hsa-miR-518c-3p, hsa-miR-4682, hsa-miR-6845-5p, hsa-miR-4719, hsa-miR-7974, hsa-miR-4639-5p, hsa-let-7f-5p, hsa-miR-3714, hsa-miR-1301-3p, hsa-miR-487b-5p, hsa-miR-4688, hsa-miR-3611, hsa-miR-27b-3p, hsa-miR-3196, hsa-miR-504-3p, hsa-miR-6814-3p, hsa-miR-4486, hsa-miR-148a-3p, hsa-miR-4662b,
hsa-miR-6836-5p, hsa-miR-4476, hsa-miR-4732-3p, hsa-miR-620, hsa-miR-2054, hsa-miR-6739-5p, hsa-miR-330-5p, hsa-miR-2682-5p, hsa-miR-548as-5p, hsa-miR-34a-5p, hsa-miR-4292, hsa-miR-7843-3p, hsa-miR-148a-5p, hsa-miR-140-5p, hsa-miR-513c-3p, hsa-miR-8055, hsa-miR-6789-5p, hsa-miR-636, hsa-miR-4531, hsa-miR-132-3p, hsa-miR-124-5p, hsa-miR-5197-5p, hsa-miR-7111-5p, hsa-miR-1268b, hsa-miR-3147,
hsa-miR-6734-3p, hsa-miR-548ac, hsa-miR-1275, hsa-miR-378j, hsa-miR-5700, hsa-miR-6773-3p, hsa-miR-371b-5p, hsa-miR-4287, hsa-miR-4420, hsa-miR-627-3p, hsa-miR-3675-3p, hsa-miR-4764-5p, hsa-miR-3924, hsa-miR-103b, hsa-miR-485-5p, hsa-miR-1305, hsa-miR-34b-3p, hsa-miR-526b-3p, hsa-miR-6742-3p, hsa-miR-4736, hsa-miR-18a-3p, hsa-miR-4760-5p, hsa-miR-548an, hsa-miR-3927-3p, hsa-miR-199a-5p,
hsa-miR-8061, hsa-miR-548ah-3p, hsa-miR-618, hsa-miR-4519, hsa-miR-3671, hsa-miR-5680, hsa-miR-4524b-3p, hsa-miR-1915-5p, hsa-miR-7852-3p, hsa-miR-4293, hsa-miR-548ar-5p, hsa-miR-4444, hsa-miR-4639-3p, hsa-miR-4308, hsa-miR-4737, hsa-miR-6514-3p, hsa-miR-153-5p, hsa-miR-365a-3p, hsa-miR-3659, hsa-miR-6503-5p, hsa-miR-6736-5p, hsa-miR-577, hsa-miR-4701-3p, hsa-miR-374c-5p, hsa-miR-4708-3p,
hsa-miR-6868-3p, hsa-miR-3157-5p, hsa-miR-1270, hsa-miR-4280, hsa-miR-30c-5p, hsa-miR-758-3p, hsa-miR-4640-5p, hsa-miR-6778-3p, hsa-miR-451a, hsa-miR-139-5p, hsa-miR-133a-5p, hsa-miR-5586-3p, hsa-miR-6860, hsa-miR-223-5p, hsa-miR-526b-5p, hsa-miR-6867-3p, hsa-miR-660-3p, hsa-miR-3162-3p, hsa-miR-130a-3p, hsa-miR-4282, hsa-miR-4281, hsa-miR-548ae-5p, hsa-miR-6828-5p, hsa-miR-4463, hsa-miR-6813-5p,
hsa-miR-3606-3p, hsa-miR-4697-3p, hsa-miR-4252, hsa-miR-6744-3p, hsa-miR-99b-5p, hsa-miR-3942-3p, hsa-miR-3928-5p, hsa-miR-302a-5p, hsa-miR-138-1-3p, hsa-miR-6881-5p, hsa-miR-769-3p, hsa-miR-5695, hsa-miR-1914-3p, hsa-miR-1255b-5p, hsa-miR-5008-5p, hsa-miR-1184, hsa-miR-6077, hsa-miR-4477a, hsa-miR-548y, hsa-miR-4279, hsa-miR-219a-1-3p, hsa-miR-6781-3p, hsa-miR-1271-3p, hsa-miR-181c-5p, hsa-miR-887-5p,
hsa-miR-6839-3p, hsa-miR-8075, hsa-miR-4534, hsa-miR-93-5p, hsa-miR-7844-5p, hsa-miR-518f-3p, hsa-miR-451b, hsa-miR-486-3p, hsa-miR-555, hsa-miR-6891-5p, hsa-miR-6873-5p, hsa-miR-302c-5p, hsa-miR-1233-3p, hsa-miR-20b-5p, hsa-miR-187-5p, hsa-miR-6739-3p, hsa-miR-3120-3p, hsa-miR-3189-3p, hsa-miR-4727-5p, hsa-miR-2116-5p, hsa-miR-3665, hsa-miR-4524a-3p, hsa-miR-4424, hsa-miR-5698, hsa-miR-548au-5p,
hsa-miR-6749-3p, hsa-miR-5007-5p, hsa-miR-378g, hsa-miR-224-5p, hsa-miR-6877-3p, hsa-miR-99a-5p, hsa-miR-3150b-3p, hsa-miR-1276, hsa-miR-3154, hsa-miR-4283, hsa-miR-6752-3p, hsa-miR-377-3p, hsa-miR-1283, hsa-miR-376a-5p, hsa-miR-6083, hsa-miR-744-3p, hsa-miR-4640-3p, hsa-miR-645, hsa-miR-4530, hsa-miR-591, hsa-miR-6828-3p, hsa-miR-4502, hsa-miR-7151-5p, hsa-miR-4304, hsa-miR-340-5p,
hsa-miR-6807-5p, hsa-miR-4717-3p, hsa-miR-30b-5p, hsa-miR-136-5p, hsa-miR-3650, hsa-miR-1265, hsa-miR-3126-3p, hsa-miR-939-5p, hsa-miR-545-3p, hsa-miR-637, hsa-miR-1279, hsa-miR-302e, hsa-miR-4533, hsa-miR-3137, hsa-miR-8087, hsa-miR-499a-5p, hsa-miR-511-3p, hsa-let-7f-2-3p, hsa-miR-320a-3p, hsa-miR-3186-3p, hsa-miR-4789-3p, hsa-miR-1231, hsa-miR-4518, hsa-miR-1304-3p, hsa-miR-433-5p,
hsa-miR-30a-3p, hsa-miR-1179, hsa-miR-3975, hsa-miR-499b-3p, hsa-miR-634, hsa-miR-506-5p, hsa-miR-1264, hsa-miR-30a-5p, hsa-miR-643, hsa-miR-126-3p, hsa-miR-518b, hsa-miR-4721, hsa-miR-4263, hsa-miR-4668-3p, hsa-miR-4722-5p, hsa-miR-1286, hsa-miR-146b-5p, hsa-miR-4284, hsa-miR-3616-5p, hsa-miR-431-5p, hsa-miR-1228-3p, hsa-miR-548j-3p, hsa-miR-181d-3p, hsa-miR-1284, hsa-miR-1304-5p

microRNA set: ubiquitin protein ligase binding (GO:0031625)
